Organism: Homo sapiens
Source: Gene Ontology annotations
Aspect: biological process
Evidence codes: IDA direct assay; IEA electronic annotation; ISS sequence or structural similarity

Genes annotated directly (2):
- SLC11A2 (solute carrier family 11 member 2): involved in, IDA PMID:17109629
- SLC41A2 (solute carrier family 41 member 2): involved in, ISS; IEA

GO term: nickel cation transport
The directed movement of nickel (Ni) cations into, out of or within a cell, or between cells, by means of some agent such as a transporter or pore.
Identifier: GO:0015675
Parent terms: is a transition metal ion transport
Child terms with annotated genes: nickel cation transmembrane transport (1)
